Potassium channel domain
Homo sapiens, Enrichr library InterPro Domains 2019

Set type: genes whose proteins contain a domain or belong to a family
Resource: https://www.ebi.ac.uk/interpro/

Genes (21):
KCNK1, KCNK10, KCNK12, KCNK13, KCNK15, KCNK16, KCNK17, KCNK18, KCNK2, KCNK3, KCNK4, KCNK5, KCNK6, KCNK7, KCNK9, KCNN1, KCNN2, KCNN3, KCNN4, KCNT1, KCNT2
